Organism: Homo sapiens
Source: Rat Genome Database Pathway Ontology annotations
Evidence codes: IEA electronic annotation

Genes annotated directly: IEA from KEGG (42):
- MMP1 (matrix metallopeptidase 1)
- CDK4 (cyclin dependent kinase 4)
- TP53 (tumor protein p53)
- MDM2 (MDM2 proto-oncogene)
- TYMP (thymidine phosphorylase)
- FGFR3 (fibroblast growth factor receptor 3)
- BRAF (B-Raf proto-oncogene, serine/threonine kinase)
- MAP2K2 (mitogen-activated protein kinase kinase 2)
- THBS1 (thrombospondin 1)
- MAPK1 (mitogen-activated protein kinase 1)
- E2F3 (E2F transcription factor 3)
- MAPK3 (mitogen-activated protein kinase 3)
- ARAF (A-Raf proto-oncogene, serine/threonine kinase)
- ERBB2 (erb-b2 receptor tyrosine kinase 2)
- MYC (MYC proto-oncogene, bHLH transcription factor)
- DAPK2 (death associated protein kinase 2)
- HRAS (HRas proto-oncogene, GTPase)
- RPS6KA5 (ribosomal protein S6 kinase A5)
- NRAS (NRAS proto-oncogene, GTPase)
- VEGFC (vascular endothelial growth factor C)
- MMP2 (matrix metallopeptidase 2)
- RAF1 (Raf-1 proto-oncogene, serine/threonine kinase)
- MAP2K1 (mitogen-activated protein kinase kinase 1)
- VEGFB (vascular endothelial growth factor B)
- VEGFD (vascular endothelial growth factor D)
- DAPK3 (death associated protein kinase 3)
- RASSF1 (Ras association domain family member 1)
- DAPK1 (death associated protein kinase 1)
- VEGFA (vascular endothelial growth factor A)
- EGFR (epidermal growth factor receptor)
- CDKN2A (cyclin dependent kinase inhibitor 2A)
- EGF (epidermal growth factor)
- PGF (placental growth factor)
- CXCL8 (C-X-C motif chemokine ligand 8)
- MMP9 (matrix metallopeptidase 9)
- CDKN1A (cyclin dependent kinase inhibitor 1A)
- CDH1 (cadherin 1)
- CCND1 (cyclin D1)
- RB1 (RB transcriptional corepressor 1)
- E2F2 (E2F transcription factor 2)
- E2F1 (E2F transcription factor 1)
- KRAS (KRas proto-oncogene, GTPase)

Pathway: urinary bladder cancer pathway
Bladder cancer groups several types of malignant tumors of the urinary bladder. It is more prevalent in men than in women and combines both risk factors such as tobacco and exposure to certain carcinogens and genetic factors. Mutations in genes involved in a number of signaling pathways have been implicated in the development of these conditions.
Identifier: PW:0000610
Synonyms: bladder cancer pathway
Parent terms: is a urogenital cancer pathway
